Organism: Homo sapiens
Source: DSigDB
Evidence: ChEMBL activity

Targets (2):
- ALDH1A1 (aldehyde dehydrogenase 1 family member A1): Potency 1995.3 nM
- HSD17B10 (hydroxysteroid 17-beta dehydrogenase 10): Potency 31622.8 nM

Compound: 2-Aminoanthracene
